# Signaling by FGFR

Organism: Homo sapiens
Source: Harmonizome dataset Reactome Pathways 2014
Set type: pathway

Genes (162):
ADCY1, ADCY2, ADCY3, ADCY4, ADCY5, ADCY6, ADCY7, ADCY8, ADCY9, AGO1, AGO2, AGO3, AGO4, AKT1, AKT1S1, AKT2, AKT3, BAD, BRAF, BTC, CALM1, CAMK4, CASP9, CBL, CD19,
CD28, CD80, CD86, CDK1, CDKN1A, CDKN1B, CHUK, CREB1, EGF, EGFR, ERBB2, ERBB3, ERBB4, EREG, FGF1, FGF10, FGF16, FGF17, FGF18, FGF19, FGF2, FGF20, FGF22, FGF23, FGF3,
FGF4, FGF5, FGF6, FGF7, FGF8, FGF9, FGFR1, FGFR2, FGFR3, FGFR4, FOXO1, FOXO3, FOXO4, FRS2, FRS3, FYN, GAB1, GRB2, GRK2, GSK3A, GSK3B, HBEGF, HRAS, IL17RD, IL6,
IL6R, IL6ST, IRS1, IRS2, ITPR1, ITPR2, ITPR3, JAK1, JAK2, KIT, KITLG, KL, KLB, KRAS, LCK, MAP2K1, MAP2K2, MAPK1, MAPK3, MAPKAP1, MDM2, MIR26A1, MIR26A2, MKNK1, MLST8,
MOV10, MTOR, NR4A1, NRAS, NRG1, NRG2, NRG3, NRG4, PDE1A, PDE1B, PDE1C, PDGFA, PDGFB, PDGFRA, PDGFRB, PDPK1, PHLPP1, PHLPP2, PIK3CA, PIK3CB, PIK3CD, PIK3R1, PIK3R2, PIK3R3, PLCG1,
PPP2CA, PPP2CB, PPP2R1A, PRKACA, PRKACB, PRKACG, PRKAR1A, PRKAR1B, PRKAR2A, PRKAR2B, PRKCA, PRKCD, PRKCE, PRKCG, PTEN, PTPN11, RAF1, RICTOR, RPS27A, RPS6KB2, SHC1, SOS1, SPRY2, SRC, THEM4,
TNRC6A, TNRC6B, TNRC6C, TRAT1, TRIB3, TSC2, TYK2, UBA52, UBB, UBC, VAV1, YWHAB

Link: http://www.reactome.org/PathwayBrowser/#/R-HSA-190236
